Gene list: Cell Cycle Checkpoints R-HSA-69620
Species: Homo sapiens
Database: Enrichr library Reactome 2022
Set type: genes taking part in a curated pathway
Resource: https://reactome.org/download-data

Genes (271):
RMI1, PPP2R1B, ANAPC10, ANAPC11, ORC4, PPP2R5D, NUP85, UBE2E1, DYNC1I1, PSMD11, MRE11, PSMC5, BUB3, CDK2, DYNC1H1, MCM6, CDC27, CENPA, NUDC, PSMA1, MDC1, BABAM1, SERPINA2, PSMC2, UBE2N,
KIF18A, CENPN, CDC6, YWHAH, PSME2, CDC45, RNF8, PSMB3, KNL1, H2BC14, ERCC6L, BUB1, SKA1, CARD16, ANAPC15, ATM, ANAPC16, PSMC3, BABAM2, DBF4, NDEL1, H2AX, ITGB3BP, PSMA3, CHEK1,
MDM4, DYNC1LI2, RANGAP1, PCBP4, HUS1, PSMD2, PSMB7, PSMB5, DNA2, PSMC1, RFC5, CDKN1B, MCM5, PMF1-BGLAP, CCNE2, KANSL1, PSMA2, RAD17, PSMD9, NUP107, PSMB6, ORC5, UBE2C, SEM1, CENPM,
REXO2, YWHAG, GTSE1, CCNA2, MCM4, RPA3, H2BC17, NSD2, MAD1L1, SPC25, H4C15, TOPBP1, NUP43, PPP2CA, UBE2S, YWHAZ, ABRAXAS1, PSMF1, PPP2R1A, H2BC3, PSMD4, CHEK2, CLSPN, MAPRE1, HERC2,
KNTC1, WEE1, MDM2, PPP2R5B, CLIP1, BLM, PSMB2, CDK1, NUP37, PSMB4, KAT5, RANBP2, RHNO1, CDCA8, PSMD12, ZWINT, CCNE1, SEH1L, CDC23, NUF2, PSMA8, H2BC26, H2BC1, ANAPC2, CDC16,
H2BC11, UIMC1, PPP1CC, MCM7, NDE1, NUP133, PSMB8, CENPF, PKMYT1, CDC26, BUB1B, RPS27, KIF2B, KIF2A, CCNB1, PAFAH1B1, RAD9B, YWHAE, CENPS-CORT, ORC3, PSMB1, CENPO, YWHAB, ZNF385A, PPP2R5E,
DSN1, PSMD8, AHCTF1, ANAPC1, ANAPC5, SEC13, ARTN, PHF20, CENPE, H2BC4, PPP2R5C, H3-4, CENPT, PSMD6, PSME3, BRCC3, PSMD10, PSMB11, CENPH, RFC3, XPO1, RMI2, RAD9A, PLK1, PSMD7,
TOP3A, B9D2, PIAS4, CENPI, CLASP2, NUP160, UBE2D1, DYNLL1, UBA52, PSMD14, PPP2R5A, ZWILCH, UBB, PSME4, CDKN2A, H2BC12L, PSMA5, SLC25A15, CCNA1, MCM3, BIRC5, SPDL1, CKAP5, ORC6, SGO1,
BRIP1, SKA2, SPC24, PSMC4, SLC25A2, TP53, TAOK1, CENPK, CDC20, NUP98, CDC25C, CENPQ, BARD1, CENPP, UBE2V2, DYNC1I2, SGO2, KIF2C, ZW10, PSME1, PPP2CB, NDC80, RCC2, PSMB10, CLASP1,
ANAPC4, YWHAQ, RBBP8, CDKN1A, PSMD13, PSMC6, CDC7, RFC4, CCNB2, H2BC12, POLR1B, RNF168, H2BC15, PSMD5, PSMB9, POLR1A, H2BC5, EXO1, TP53BP1, PSMA6, MCM8, ANAPC7, MAD2L1, BRCA1, PSMD3,
H2BC13, PSMA4, CDC25A, ATRIP, DYNC1LI1, DYNLL2, AURKB, H2BC9, UBC, RRAD, PSMA7, MIS12, MCM10, CENPU, RPS27A, WRN, H2BC21, RFC2, RAD50, CENPL, INCENP
